microRNA set: lactose synthase activity (GO:0004461)
Species: Mus musculus
Database: miEAA, GO Annotations indirect mature

microRNAs (3):
mmu-miR-124-3p, mmu-miR-7b-5p, mmu-miR-9-5p
